Organism: Sus scrofa
Source: Gene Ontology annotations
Aspect: biological process
Evidence codes: IEA electronic annotation

Genes annotated directly (2):
- GLS (glutaminase): involved in, IEA
- NAGS (N-acetylglutamate synthase): involved in, IEA

GO term: intracellular glutamate homeostasis
A homeostatic process involved in the maintenance of a steady state level of glutamate within a cell.
Identifier: GO:0090461
Synonyms: cellular glutamate homeostasis; glutamate homeostasis
Parent terms: is a intracellular amino acid homeostasis
